# ZNF302 (zinc finger protein 302)

Organism: Homo sapiens
Source: ChEA3 tissue library, liver
Content: genes co-expressed with the factor in samples of this tissue

Co-expressed genes (300):
GPM6A, APOOL, MTND2P6, RP11-1134I14.6, TRAV29DV5, TAS2R40, CCNL2P1, ASB10, BTF3P15, TRAV38-2DV8, RP11-144G6.13, TSEN15P2, CIB3, AGGF1P1, RPL35AP31, RP11-170N16.2, LCMT2, MEIKIN, FCGR1CP, CD1E, TMTC3, CTD-2182N23.1, CLLU1-AS1, IGHEP2, AGGF1P2,
RP11-345J4.1, XXBAC-BPG541D20.6, RP11-318A15.7, PLN, PNMA8B, HNRNPCP6, TNRC18P2, RBM43P1, RP11-157G21.2, IGKV1-13, AC019181.3, CLCN1, TTC21A, FBXL9P, CTD-3107M8.2, BTF3P8, PDE1B, OR51E1, CR2, XXBAC-BCX360G3.2, XXBAC-BPG554J19.2, IQCF1, ZNF557, RP11-451J24.1, ALKAL1,
TRAV13-2, RP11-38C17.1, KCNA1, MTCYBP16, THEMIS, RNF17, MFAP1P1, RP3-395C13.1, RPS2P24, ACTRT1, HLA-DRB7, FHL3, CYP27C1, CTD-2165H16.3, THAP8, RP11-758N13.3, GRAP, TRBV23-1, GMCL1P2, KBTBD12, MTND4LP5, RP11-57G10.1, C17orf100, EML1, HTR3C,
BTBD7P1, EFCAB6, RPL7P13, RP11-529J17.3, MYADML, ANKRD34A, FCER2, SPATA4, RP13-93L13.2, ARHGEF33, RPSAP44, PURG, MTND2P8, RP11-483K5.2, AC013262.1, TYR, NEPNP, AC010150.1, TRBV6-4, TAF1L, MTCO3P13, HUS1B, AC083873.4, ZNF81, NXT2,
RPL5P11, NDUFAF4P1, SIT1, RP11-111F5.2, RP11-108B14.4, BNIP3P37, UBE2D1, ZNF570, SLCO5A1, CIPC, ATP5PBP3, RP11-90H3.1, FAM167B, SNX21, REM1, PRR19, CD6, RP11-75L1.2, CD300C, RP11-851M3.1, RP11-621K7.1, HOXA2, CTA-351J1.1, CTC-232P5.4, AKR1B1P7,
RP11-34E5.4, SLC25A35, RAB38, GTF2IRD1P1, IGHV1-46, RP11-230C9.1, ASB2, DPH7, CCR7, MINDY4, PLEKHA3, VN1R105P, B3GLCT, FRG2, RP11-548K12.12, IGKV2-4, RP11-953B20.2, ATAD3C, PPIAP33, CTD-2522B17.8, RPL35P8, RP11-719L21.1, RP11-356M20.2, LPAR6, MTCYBP7,
SCYL3, RP3-499B10.3, ASNSP4, BTF3L4P3, DENND1B, MTND4P12, PLD6, CENPCP1, AC012314.19, LIN52, RP11-292B8.2, RNF168, PPM1K, RP11-309L24.6, SUSD5, THAP5P1, MTND4LP30, RPL23AP96, PDE6G, PRR23C, RPL3P10, IGHV3-43, NECAP2, IGBP1P4, RPL5P33,
RPL34P26, TOMM20P3, LDAH, PRSS40A, RPL7AP73, CLDN5, DNAJC5B, RP11-568J23.1, RAMP2, GPATCH1, RPL5P15, AC098614.2, ZNF157, GS1-388B5.4, CTB-50L17.2, CHCHD2P11, CIART, POTEG, RP11-793I11.1, FTLP10, DDX28, RP11-24C14.1, RPL12P1, HMGB1P3, ADAT3,
IL33, CTC-308K20.3, CXorf58, PCBP3, AC091654.7, SUMO4, CTD-2521M24.4, CAPN9, BLOC1S5, ABC13-47488600E17.1, FGD5P1, RP9P, RP11-165H4.2, IGKV2OR2-1, RPL9P5, PSMB8, EIF3EP2, WDR53, UBE2B, TREX1, PLD5, ACYP1, MTND1P2, NPM1P41, HELQ,
ACOX3, RP11-229M1.2, S1PR1, RP11-193H5.8, RFTN2, CA13, PIK3CA, CMB9-22P13.1, RP11-927P21.7, RP11-927P21.5, AC105339.1, NANOS3, ADAM3A, CHURC1, NCALD, LMNTD1, ACTA2, KCNS3, RP11-302M6.4, TPMTP2, KCNJ2, FCRLB, SESN1, PLA2G5, CTD-2158P22.1,
RPS7P5, MTND5P13, CCR10, HDHD2, HMGB1P8, MTND4P13, AC068044.1, XXBAC-BCX105G6.12, RBM7, GON7, GNG10, FCER1A, CTD-2345M20.2, AMZ2P1, RPS3P6, NMNAT3, DAAM1, CYP20A1, GIMAP8, CLEC10A, KBTBD2, RP11-809N15.3, RPS3AP43, HEPACAM, BTLA,
RP11-51F16.8, C2orf80, RP1-13D10.3, SHCBP1L, CDK20, SWSAP1, HEMK1, RP11-548N1.1, ARSA, LRRC37A13P, RP11-24B13.2, RP1-296G17.3, MOB2, PMS2P1, HMGB1P39, AP000275.65, KCNK17, VENTXP4, CEACAM3, MTCO1P14, RP11-646I19.1, RPL34P34, TNFRSF10A, OXR1, TNFRSF17
